Organism: Rattus norvegicus
Source: miEAA, MNDR precursor

microRNAs (1):
rno-mir-208a

microRNA set: Angina pectoris
